Organism: Rattus norvegicus
Source: Reactome, Enrichment Map gene sets
Note: members projected from human orthologs

Genes (12):
- Chuk (component of inhibitor of nuclear factor kappa B kinase complex)
- Dhx9 (DExH-box helicase 9)
- Ikbkb (inhibitor of nuclear factor kappa B kinase subunit beta)
- Ikbkg (inhibitor of nuclear factor kappa B kinase regulatory subunit gamma)
- Irf3 (interferon regulatory factor 3)
- Myd88 (MYD88, innate immune signal transduction adaptor)
- Nfkb2 (nuclear factor kappa B subunit 2)
- Nfkbia (NFKB inhibitor alpha)
- Nfkbib (NFKB inhibitor beta)
- Nkiras1 (NFKB inhibitor interacting Ras-like 1)
- Nkiras2 (NFKB inhibitor interacting Ras-like 2)
- Rela (RELA proto-oncogene, NF-kB subunit)

Pathway: ZBP1(DAI) mediated induction of type I IFNs
Identifier: 10184637
